KEGG_PEROXISOME
Homo sapiens, MSigDB 2026.2.Hs, KEGG legacy pathways

Peroxisome. Peroxisomes are essential organelles that play a key role in redox signalling and lipid homeostasis. They contribute to many crucial metabolic processes such as fatty acid oxidation, biosynthesis of ether lipids and free radical detoxification. The biogenesis of peroxisomes starts with the early peroxins PEX3, PEX16 and PEX19 and proceeds via several steps. The import of membrane proteins into peroxisomes needs PEX19 for recognition, targeting and insertion via docking at PEX3. Matrix proteins in the cytosol are recognized by peroxisomal targeting signals (PTS) and transported to the docking complex at the peroxisomal membrane. Peroxisomes' deficiencies lead to severe and often fatal inherited peroxisomal disorders (PD). PDs are usually classified in two groups. The first group is disorders of peroxisome biogenesis which include Zellweger syndrome, and the second group is single peroxisomal enzyme deficiencies.

Exact source: hsa04146

Members (78):
ABCD1, ABCD2, ABCD3, ABCD4, ACAA1, ACOT8, ACOX1, ACOX2, ACOX3, ACSL1, ACSL3, ACSL4, ACSL5, ACSL6, AGPS, AGXT, AMACR, BAAT, CAT, CRAT, CROT, DAO, DDO, DECR2, DHRS4,
ECH1, ECI2, EHHADH, EPHX2, FAR1, FAR2, GNPAT, GSTK1, HACL1, HAO1, HAO2, HMGCL, HSD17B4, IDH1, IDH2, MLYCD, MPV17, MPV17L, MVK, NOS2, NUDT12, NUDT19, PAOX, PECR, PEX1,
PEX10, PEX11A, PEX11B, PEX11G, PEX12, PEX13, PEX14, PEX16, PEX19, PEX2, PEX26, PEX3, PEX5, PEX6, PEX7, PHYH, PIPOX, PMVK, PRDX1, PRDX5, PXMP2, PXMP4, SCP2, SLC25A17, SLC27A2,
SOD1, SOD2, XDH
